Organism: Homo sapiens
Source: DSigDB
Evidence: kinase inhibitor profiling, FDA panel

Targets (63):
- AAK1 (AP2 associated kinase 1): Kd 120.0 nM
- ANKK1 (ankyrin repeat and kinase domain containing 1): Kd 390.0 nM
- BMP2K (BMP2 inducible kinase): Kd 210.0 nM
- BMPR2 (bone morphogenetic protein receptor type 2): Kd 930.0 nM
- CAMK1 (calcium/calmodulin dependent protein kinase I): Kd 470.0 nM
- CAMK1D (calcium/calmodulin dependent protein kinase ID): Kd 120.0 nM
- CAMK2A (calcium/calmodulin dependent protein kinase II alpha): Kd 46.0 nM
- CAMK2B (calcium/calmodulin dependent protein kinase II beta): Kd 310.0 nM
- CAMK2D (calcium/calmodulin dependent protein kinase II delta): Kd 90.0 nM
- CAMK2G (calcium/calmodulin dependent protein kinase II gamma): Kd 100.0 nM
- CLK2 (CDC like kinase 2): Kd 460.0 nM
- DAPK1 (death associated protein kinase 1): Kd 72.0 nM
- DAPK2 (death associated protein kinase 2): Kd 97.0 nM
- DAPK3 (death associated protein kinase 3): Kd 89.0 nM
- DCLK1 (doublecortin like kinase 1): Kd 68.0 nM
- DCLK2 (doublecortin like kinase 2): Kd 760.0 nM
- DCLK3 (doublecortin like kinase 3): Kd 260.0 nM
- DYRK1A (dual specificity tyrosine phosphorylation regulated kinase 1A): Kd 910.0 nM
- GAK (cyclin G associated kinase): Kd 99.0 nM
- GRK1 (G protein-coupled receptor kinase 1): Kd 730.0 nM
- GRK7 (G protein-coupled receptor kinase 7): Kd 540.0 nM
- HIPK2 (homeodomain interacting protein kinase 2): Kd 1000.0 nM
- IRAK1 (interleukin 1 receptor associated kinase 1): Kd 290.0 nM
- JAK1 (Janus kinase 1): Kd 3.4 nM
- JAK2 (Janus kinase 2): Kd 0.036 nM; 2.0% of control activity at 1.00uM; 3.0% of control activity at 0.10uM
- JAK3 (Janus kinase 3): Kd 2.0 nM
- LRRK2 (leucine rich repeat kinase 2): Kd 90.0 nM; Kd 290.0 nM
- LTK (leukocyte receptor tyrosine kinase): Kd 440.0 nM
- MAP2K3 (mitogen-activated protein kinase kinase 3): Kd 470.0 nM
- MAP3K19 (mitogen-activated protein kinase kinase kinase 19): Kd 270.0 nM
- MAP3K2 (mitogen-activated protein kinase kinase kinase 2): Kd 41.0 nM
- MAP3K3 (mitogen-activated protein kinase kinase kinase 3): Kd 150.0 nM
- MAP3K7 (mitogen-activated protein kinase kinase kinase 7): Kd 730.0 nM
- MARK2 (microtubule affinity regulating kinase 2): Kd 660.0 nM
- MARK3 (microtubule affinity regulating kinase 3): 13.0% of control activity at 1.00uM
- MAST1 (microtubule associated serine/threonine kinase 1): Kd 520.0 nM
- MKNK2 (MAPK interacting serine/threonine kinase 2): Kd 200.0 nM
- MYLK (myosin light chain kinase): Kd 360.0 nM
- NTRK2 (neurotrophic receptor tyrosine kinase 2): Kd 360.0 nM
- NTRK3 (neurotrophic receptor tyrosine kinase 3): Kd 330.0 nM
- NUAK2 (NUAK family kinase 2): Kd 320.0 nM
- PHKA2 (phosphorylase kinase regulatory subunit alpha 2): 15.0% of control activity at 1.00uM
- PHKG2 (phosphorylase kinase catalytic subunit gamma 2): Kd 1000.0 nM
- PLK1 (polo like kinase 1): Kd 130.0 nM
- PLK3 (polo like kinase 3): Kd 710.0 nM
- PLK4 (polo like kinase 4): Kd 200.0 nM
- PRKCE (protein kinase C epsilon): Kd 530.0 nM
- PRKG2 (protein kinase cGMP-dependent 2): Kd 690.0 nM
- RET (ret proto-oncogene): Kd 190.0 nM; Kd 630.0 nM; Kd 280.0 nM; Kd 720.0 nM
- ROCK1 (Rho associated coiled-coil containing protein kinase 1): Kd 60.0 nM
- ROCK2 (Rho associated coiled-coil containing protein kinase 2): Kd 52.0 nM
- RPS6KA1 (ribosomal protein S6 kinase A1): Kd 120.0 nM
- RPS6KA2 (ribosomal protein S6 kinase A2): Kd 150.0 nM
- RPS6KA4 (ribosomal protein S6 kinase A4): Kd 340.0 nM
- RPS6KA5 (ribosomal protein S6 kinase A5): Kd 140.0 nM
- RPS6KA6 (ribosomal protein S6 kinase A6): Kd 150.0 nM
- STK16 (serine/threonine kinase 16): Kd 490.0 nM
- TAOK2 (TAO kinase 2): Kd 310.0 nM
- TAOK3 (TAO kinase 3): Kd 590.0 nM
- TTK (TTK protein kinase): Kd 480.0 nM
- TYK2 (tyrosine kinase 2): Kd 0.9 nM
- ULK1 (unc-51 like autophagy activating kinase 1): Kd 300.0 nM
- ULK2 (unc-51 like autophagy activating kinase 2): Kd 190.0 nM

Compound: Ruxolitinib
